Gene set: Abnormal Antigen Presentation MP:0001835
Species: Mus musculus
Database: Enrichr library MGI Mammalian Phenotype Level 4 2024
Set type: genes associated with a phenotype
Resource: http://www.informatics.jax.org/

Genes (13):
- Cd1d1 (CD1d1 antigen)
- Cd40lg (CD40 ligand)
- Cd74 (CD74 antigen (invariant polypeptide of major histocompatibility complex, class II antigen-associated))
- Clec4d (C-type lectin domain family 4, member d)
- Ctsd (cathepsin D)
- Erap1 (endoplasmic reticulum aminopeptidase 1)
- Fcer1g (Fc receptor, IgE, high affinity I, gamma polypeptide)
- HLA-DMA
- Ighm (immunoglobulin heavy constant mu)
- Il13 (interleukin 13)
- Relb (Relb proto-oncogene, NFKB subunit)
- Tap1 (transporter 1, ATP-binding cassette, sub-family B (MDR/TAP))
- Xcr1 (chemokine (C motif) receptor 1)
